GO term: epithelial cell morphogenesis
Species: Danio rerio
Database: Gene Ontology annotations
Description: The change in form that occurs when an epithelial cell progresses from its initial formation to its mature state.
Identifier: GO:0003382
Parent terms: is a cell morphogenesis; part of epithelial cell development
Child terms with annotated genes: endothelial cell morphogenesis (4); apical constriction (1)
Aspect: biological process
Evidence codes: IBA biological aspect of ancestor; ISS sequence or structural similarity

Genes annotated directly (3):
- rilpl1 (Rab interacting lysosomal protein-like 1): involved in, ISS
- sipa1l3 (signal-induced proliferation-associated 1 like 3): involved in, IBA
- rilpl2 (Rab interacting lysosomal protein-like 2): involved in, ISS

Further genes annotated to more specific terms (5):
- amotl2a (angiomotin like 2a)
- amotl2b (angiomotin like 2b)
- ccdc88c (coiled-coil and HOOK domain protein 88C)
- eng (endoglin)
- krit1 (KRIT1 ankyrin repeat containing)
